Gene list: Oligodontia
Species: Homo sapiens
Database: Enrichr library GeDiPNet 2023
Set type: genes associated with a disease
Resource: http://gedipnet.bicnirrh.res.in/

Genes (47):
- ANKRD11 (ankyrin repeat domain 11)
- ARHGAP15 (Rho GTPase activating protein 15)
- ATP6V1B2 (ATPase H+ transporting V1 subunit B2)
- AUTS2 (activator of transcription and developmental regulator AUTS2)
- AXIN2 (axin 2)
- BCL11B (BCL11 transcription factor B)
- BCOR (BCL6 corepressor)
- CACNA1S (calcium voltage-gated channel subunit alpha1 S)
- CCBE1 (collagen and calcium binding EGF domains 1)
- CEP152 (centrosomal protein 152)
- CHSY1 (chondroitin sulfate synthase 1)
- CLDN1 (claudin 1)
- DVL1 (dishevelled segment polarity protein 1)
- DVL3 (dishevelled segment polarity protein 3)
- EDA (ectodysplasin A)
- EDARADD (EDAR associated via death domain)
- FGFR1 (fibroblast growth factor receptor 1)
- FLNA (filamin A)
- FOXP1 (forkhead box P1)
- FZD2 (frizzled class receptor 2)
- HNRNPK (heterogeneous nuclear ribonucleoprotein K)
- HUWE1 (HECT, UBA and WWE domain containing E3 ubiquitin protein ligase 1)
- IRF6 (interferon regulatory factor 6)
- KCNJ2 (potassium inwardly rectifying channel subfamily J member 2)
- KREMEN1 (kringle containing transmembrane protein 1)
- LRP6 (LDL receptor related protein 6)
- LTBP3 (latent transforming growth factor beta binding protein 3)
- MSX1 (msh homeobox 1)
- NOL11 (nucleolar protein 11)
- PAX9 (paired box 9)
- PIK3C2A (phosphatidylinositol-4-phosphate 3-kinase catalytic subunit type 2 alpha)
- POLR3A (RNA polymerase III subunit A)
- POLR3B (RNA polymerase III subunit B)
- POLR3GL (RNA polymerase III subunit GL)
- PORCN (porcupine O-acyltransferase)
- PPP1R15B (protein phosphatase 1 regulatory subunit 15B)
- RPS6KA3 (ribosomal protein S6 kinase A3)
- SATB2 (SATB homeobox 2)
- SH3BP2 (SH3 domain binding protein 2)
- SLC25A24 (solute carrier family 25 member 24)
- SUMO1 (small ubiquitin like modifier 1)
- TGFA (transforming growth factor alpha)
- TP63 (tumor protein p63)
- UBR1 (ubiquitin protein ligase E3 component n-recognin 1)
- WNT10A (Wnt family member 10A)
- WNT10B (Wnt family member 10B)
- WNT5A (Wnt family member 5A)
